Gene set: PMC5603565-41598 2017 12087 MOESM3 ESM.xls-up And Down Regulated genes-Unnamed 1
Species: Homo sapiens
Database: Enrichr library Rummagene signatures
Study: PMC5603565
Set type: gene sets mined from supplementary tables of open-access papers
Resource: https://rummagene.com/

Labelled up (228):
ABI3, ADAMTS2, ADAP2, AFF1, AGTRAP, AIF1, APBB1IP, APOBEC3B, APOBEC3D, APOBEC3F, APOBEC3G, APOBEC3H, ARHGAP30, ARHGAP9, ARHGEF10L, BANK1, BATF, BIN2, BST1, BTK, C1QB, C1QC, C3, C3AR1, C7,
CACNA2D4, CAPZB, CASS4, CC2D1B, CCL2, CCL5, CCR1, CCR5, CD180, CD19, CD27, CD300C, CD33, CD3D, CD83, CD84, CEACAM21, CIDEB, CIITA, CISH, CLEC7A, CMTM7, COL14A1, CSF1R, CSH1,
CSH2, CSHL1, CTSW, CYBA, CYBB, CYTL1, DAPP1, DCLRE1B, DEF6, DENND1C, DENND4B, DHRS3, DOC2B, DOCK8, DSG3, ELF4, ENPP1, FCGBP, FCGR3A, FCGR3B, FGD2, FPR1, FSTL1, GAB3, GBP1,
GBP2, GBP3, GFPT2, GFRA3, GH1, GH2, GJB3, GLIS3, GMIP, GNG12, GPR132, GPR65, GSDMC, GZMB, GZMH, GZMK, H2BC13, HAMP, HCST, HLA-DMA, HLA-DMB, HLA-DOA, HLA-DQB1, HLA-DQB2, HOXA10,
HOXD8, HPD, IGF1, IKZF1, IL10RA, IL13RA1, IL16, IL18BP, IL18RAP, IL1R1, IL2RA, IL2RG, IL4R, IRAG2, ITGB4, ITGB5, JAK3, KCNJ5, LAMP3, LAPTM5, LAT2, LCK, LCP2, LEPROT, LMOD1,
LPAR6, LPP, LRMDA, LRRC25, LSM10, LST1, LTBP2, LY86, LYPLA2, MAP3K14, MAPKAPK3, MARVELD1, MMEL1, MMP19, MTHFR, MYL12A, MYL12B, NAGA, NECAP2, NFKBID, NLRP3, OLFML3, ORAI2, OSMR, PAK4,
PEX14, PGC, PHETA2, PI16, PIK3AP1, PIK3R5, PLCB2, PLCG2, PLD4, PLEKHM2, PLEKHO1, PLXDC2, PMFBP1, POPDC1, POU2F2, PRF1, PTAFR, PTPN6, PTPN7, RABAC1, RAC2, RELB, RGS10, RHOH, RIPK3,
RNASE2, RNASE3, RPS6KA1, RRAGC, RREB1, S100A10, S1PR3, SASH3, SERPINB9, SERTAD1, SERTAD3, SH2B3, SH3BP2, SHKBP1, SIGLEC10, SIGLEC11, SIGLEC16, SIGLEC6, SIPA1, SIX2, SLC1A5, SLC2A5, SLC5A9, SSU72, SYTL3,
TBC1D10C, TBC1D2B, TBXAS1, TFAP2D, TFPI, TIPE2, TIPE3, TLR5, TLR6, TMC8, TMEM119, TMSB4X, TNFAIP3, TRAM2, TRPM2, TUBB6, TXNDC12, TYROBP, USF2, VCL, VSIR, WDFY4, WDTC1, XCL1, XCL2,
ZDHHC12, ZFP36L1, ZNRF2
